hypomyelinating leukoencephalopathy
Drosophila melanogaster, Alliance of Genome Resources disease annotations

An autosomal dominant cerebellar ataxia that is characterized by nystagmus, spasticity, and a distinct pattern of MRI abnormalities.

Identifier: DOID:0050987
Parent terms: is a autosomal dominant cerebellar ataxia; is a Leukoencephalopathies
Evidence codes: IEA electronic annotation

Associated genes (2):
- LysRS (Lysyl-tRNA synthetase): implicated via orthology, IEA based on KRS1 (Sce)
- Vps11 (Vacuolar protein sorting 11): implicated via orthology, IEA based on vps11 (Dre)
